Organism: Homo sapiens
Source: Harmonizome dataset DepMap CRISPR Gene Dependency
Set type: cell line
Association: gene-cell line associations by sensitivity of cell line to gene knockdown
Measurement: relative cell proliferation

Genes (302):
MTMR3, ITPA, OR11H4, PNP, MAP2K3, RFX8, TP53TG5, CCN5, SHMT1, OSM, OR11H6, AJUBA, OSER1, ZNF514, MGRN1, ATRN, MAP3K2, ARHGEF40, AMIGO1, ACTR1B, HLA-E, CLEC3B, GTSF1L, PDGFRA, RNASE12,
PTK7, GIPC1, SLC35A1, PPM1F, ABCD4, XPO7, TRAF7, MMACHC, CCNB1IP1, TOX2, FAHD2B, MMP9, CNTNAP3B, CHST10, NABP2, ZFPL1, CDH24, FRZB, CYP27C1, IL6ST, DVL2, CCDC138, SRD5A3, SLC6A8, CHRNE,
RBPJL, RALA, C14orf93, CCNF, DYNC1LI2, PINX1, ANKRD23, PDXDC1, WFDC9, RHEBL1, ANKRD39, SLC2A4, RBIS, BCL2L11, MTR, DYSF, TEKT4, CCDC142, SIDT1, PTP4A3, TOP3B, ST6GAL2, CRACDL, ITPRIPL1, ERGIC3,
SSBP4, FBLN7, PSMB11, DCAF15, PEAK1, LMAN2L, CUL7, NME6, CRTC1, HDAC6, DCPS, IQCF2, ABCB10, TEP1, ST7L, NDRG2, JAK1, TRIM43, SELENOI, FAM53C, NGF, MAPKAP1, ZMIZ2, POTEH, CDHR4,
ARPC1A, SGO2, RNASE11, PLTP, ANXA9, SNCB, RNF38, SLC13A3, NXNL1, ATP2B1, E2F8, HSD3B2, PHGDH, EMSY, FZR1, CSF1, CHCHD5, ENC1, PCBD2, NTAN1, BAG1, CCNE1, SCRN2, SUSD2, CXCL2,
SEPTIN10, LIF, GGCX, ZC3H4, GGT7, OR8H1, COL1A1, RNASE9, CMTM3, MZT2B, POTEF, RASGEF1A, AKNAD1, EEF1E1, DLEC1, ZAP70, SLC25A25, EIF2AK4, REV1, SYCE2, WFIKKN2, GTF3C6, CNTNAP3, PYGO2, C2orf42,
SPCS1, C20orf96, PRODH, L3MBTL1, MAVS, RSPH14, ARID4B, GSTT2B, ERP44, RAB2B, CEBPA, MIEF1, TBC1D8, BIN1, PRADC1, KPNA2, C1orf162, GOT2, PPP2R5E, LYG1, H1-6, LRRC8C, KCNA7, LDB1, RNF151,
KEAP1, ATP1B3, CNTRL, CDC25B, TUBA3E, RSPH6A, OSMR, MTMR4, CABIN1, HSD3B1, ZGLP1, CLTCL1, SLC7A1, OR13C2, GOLGA6L6, ASTL, RSBN1, CCDC6, TENT5C, OR8U1, HELZ, WFDC8, CHP2, RHOC, VSTM4,
IPO5, NAT8, KIAA1958, CHRFAM7A, GNS, CHIA, NFE2L1, RETSAT, TRIM33, SSC5D, M1AP, DPY19L1, SEMA6C, FASN, NUDT16L1, METTL25, RGS20, TMEM252, IL36G, PXYLP1, LYG2, TNS3, PPP2R3A, MDH2, GPSM2,
MAPK14, CHCHD3, CILK1, SALL2, MED15, PMM2, UBL4B, NOMO2, CNGA3, CIMIP7, HERC2, STAC2, LGALS2, CCL27, XRCC1, KIR3DL2, FAHD2A, NDN, ARMC5, GNLY, WASL, CDC42EP2, AKAP6, PRDM9, SPINK4,
CASTOR1, CARMIL2, TMEM161B, SELE, GDF1, EMID1, ZNF619, IFNB1, TRIP13, MALL, SSBP2, CCM2, GSTA1, SPATA31A7, RNASE13, DPP10, DDI2, GOLT1A, CD40, ASS1, GOLGA8N, BICD2, BAG2, OR10G3, BEAN1,
ADAT2, KSR2, MUSK, EOMES, ZFP36, ARID5A, BCL2L13, PARK7, ADA, DDA1, SMPD4, DAXX, ZBTB2, CEP55, VMAC, INSRR, HTR1A, PDCL3, ALDH3A2, SPATA2L, ADAM33, KCNIP3, VPS45, SDHA, SPNS1,
ANP32E, CETP

Gene list: HMC18
cell line derived from breast (Cancer Cell Line Encyclopedia)
Link: https://depmap.org/portal/cell_line/ACH-000721
